Organism: Homo sapiens
Source: Enrichr library HuBMAP ASCTplusB augmented 2022
Set type: marker genes of a cell type
Resource: https://hubmapconsortium.github.io/ccf-asct-reporter/

Genes (102):
AADAC, ACE2, ADGRG7, ADH1C, AKR1B10, ALDH1A1, ALDOB, ALPI, ANPEP, APOA1, APOA4, APOB, APOBEC1, APOC3, AQP1, ARHGEF16, BTNL3, C11orf86, C1orf115, C3orf85, CBLC, CCL25, CDC42EP5, CDX1, CIDEC,
CLCA1, CLDN3, CLRN3, CNN3, CPS1, CXCL14, CYP27A1, CYP2C18, DDC, DEFA5, DEFA6, DMBT1, DPEP1, EPB41L3, ERICH4, FABP1, FABP2, FAM3D, GATA6, GBA3, GPD1, GSTA1, GSTA2, GUCY2C, HEPACAM2,
HNF4G, ITLN1, ITLN2, KRT20, LUM, LYZ, MALRD1, MEP1A, MEP1B, MME, MOGAT2, MT1G, MTTP, MUC13, MUC2, MYO1A, MYRFL, NAT2, NPNT, OLFM4, OTC, PHGR1, PIGR, PLA2G12B, PLA2G2A,
PNLIPRP2, PRAP1, PTPRD, RBP2, REG1A, REG3A, RNF186, S100G, SACK1B, SDC1, SEC16B, SI, SLC13A2, SLC26A3, SLC2A2, SLC6A19, SOWAHA, ST14, TBX3, TM4SF4, TM6SF2, TMEM37, TMEM54, TRIM15, TSPAN12,
UGT2A3, UGT2B7

Gene set: Paneth Cell Of Epithelium Proper Of Small intestine - Small Intestine
